Inhibition of Signaling by Overexpressed EGFR
Homo sapiens, Harmonizome dataset Reactome Pathways 2024

Link: https://reactome.org/PathwayBrowser/#/R-HSA-5638303
Set type: pathway
Association: protein-pathway associations from curated pathways
Measurement: association by literature curation

Genes (8):
EPGN, EGF, TGFA, AREG, HBEGF, BTC, EGFR, EREG
